lobula layer 2
Drosophila melanogaster, Alliance of Genome Resources curated wild-type expression

Layer of the lobula that is second-most from the second optic chiasm. It is defined by the arborizations of lobula tangential neuron LT5.

Identifier: FBbt:00003854
Synonyms: lobula layer Lo2
Parent terms: is a lobula layer

Genes expressed here (1):
- ort (ora transientless): (adult stage, in situ reporter) PMID:18957224
